# Temporal lobe calcification

Organism: Homo sapiens
Source: Human Phenotype Ontology gene annotations

The presence of calcium deposition within the temporal lobe of the brain.

Genes with this phenotype in their diseases (1):
- ECM1 (extracellular matrix protein 1): lipoid proteinosis (OMIM:247100, 3/10)

Identifier: HP:0034293
Parent terms: is a Cerebral calcification
